Organism: Homo sapiens
Source: Harmonizome dataset Reactome Pathways 2024
Set type: pathway
Association: protein-pathway associations from curated pathways
Measurement: association by literature curation

Genes (238):
KDM5A, ELP1, PADI4, MORF4L1, SUV39H2, PAX3, PRMT7, SAP30, AEBP2, H2BC1, MSL1, BRD8, HAT1, SETD6, KANSL1, KAT5, TAF9, H2AZ2, SMARCD2, H2AC25, ELP6, HCFC1, H2AX, PBRM1, JMJD6,
YEATS4, PADI2, WDR5, TAF12, PRMT3, H2AC6, RPS2, EP300, CHD3, SUV39H1, ATXN7, NCOR1, PRDM16, MTA2, JADE3, JAK2, ARID2, KMT2B, MCRS1, COPRS, NCOR2, KDM1A, SUPT20H, H2BC5, BRPF1,
H2AC4, SMYD2, GATAD2B, NSD2, KANSL3, RBBP5, EPC1, CDK4, H2BC3, KAT2B, H2AC1, OGT, SMARCA4, SMARCC1, ARID1B, HDAC2, USP22, UTY, H2BC18, H2BC14, ELP2, NSD1, KMT5C, KMT2C, KDM2B,
PRMT5, SMARCD1, KDM5B, ENY2, H2BC9, H2BC4, SETD1B, TADA2B, TADA3, NSD3, PADI6, SGF29, H2BC12, EHMT2, H3C15, EP400, NCOA1, RUVBL1, H2BC21, H2AC11, TBL1X, TBL1XR1, KMT2D, PRMT6, MSL3,
KAT14, KDM4C, KAT6A, JADE1, ARID4B, KANSL2, WDR77, HDAC1, SMARCA2, RUVBL2, ARID5B, ATXN7L3, H2AC12, MECOM, ELP3, SMARCC2, ZZZ3, H2AC14, YEATS2, DNMT3A, SAP18, PRDM9, MTA3, PADI3, MRGBP,
NCOA2, GATAD2A, ASH1L, ING4, PHF20, HDAC8, PHF2, RBBP4, KDM5C, BRMS1, TADA1, TAF10, GPS2, PHF8, KAT7, EZH2, CFL1, SUDS3, SETDB2, MEAF6, KAT6B, BRD1, RBBP7, REST, KAT2A,
RELA, SETD7, ATF2, ING3, H2AC21, H2AC20, KAT8, RIOX2, KDM2A, CHD4, H2AB1, DOT1L, NFKB2, H2BC11, H3C8, SAP130, MORF4L2, BRWD1, H2BC17, BRPF3, TADA2A, KDM5D, EHMT1, MBD3, SAP30L,
TAF5L, ELP5, ACTB, HDAC10, CLOCK, ASH2L, SMARCE1, MTA1, DR1, KMT2A, H2BC15, KDM3A, KMT5B, SETD1A, SMYD3, KDM7A, ELP4, MBIP, ATF7IP, KDM4D, KDM4A, CREBBP, SETDB1, KDM4B, ACTL6A,
SUPT3H, MSL2, H2AJ, ARID1A, KMT5A, DMAP1, DPY30, PRMT1, CCND1, JADE2, SUPT7L, HDAC3, RCOR1, PADI1, EED, ARID4A, SETD3, KDM1B, SMARCB1, NFKB1, KDM6A, SMARCD3, ACTL6B, H2AC7, H2BC26,
H2BC13, TAF6L, H4C1, ING5, PHF21A, SUZ12, H2AC18, KDM6B, KDM3B, SETD2, CARM1, HMG20B, TRRAP

Gene list: Chromatin organization
Any process that results in the specification, formation or maintenance of the physical structure of eukaryotic chromatin. (Gene Ontology, GO_0006325)
Link: https://reactome.org/PathwayBrowser/#/R-HSA-4839726
